# MP:0004423 abnormal squamosal bone morphology

Organism: Mus musculus
Source: Enrichr library MGI Mammalian Phenotype 2017
Set type: genes associated with a phenotype

Genes (13):
- Bmper (BMP-binding endothelial regulator)
- Ednra (endothelin receptor type A)
- Hmx1 (H6 homeobox 1)
- Dlx6 (distal-less homeobox 6)
- Foxi3 (forkhead box I3)
- Rara (retinoic acid receptor, alpha)
- Foxc2 (forkhead box C2)
- Fgfr1 (fibroblast growth factor receptor 1)
- Dlx5 (distal-less homeobox 5)
- Scube1 (signal peptide, CUB domain, EGF-like 1)
- Hoxa2 (homeobox A2)
- Rspo2 (R-spondin 2)
- Ece1 (endothelin converting enzyme 1)
